nerve of lamina propria of bladder
Mus musculus, Alliance of Genome Resources curated wild-type expression

Identifier: EMAPA:36344
Parent terms: part of lamina propria of bladder; part of nerve of bladder
Aspect: anatomical structure

Genes expressed here (6):
- Calca (calcitonin/calcitonin-related polypeptide, alpha): (TS26, immunohistochemistry); (TS28, immunohistochemistry); 1 more
- Nefh (neurofilament, heavy polypeptide): (TS24, immunohistochemistry); (TS26, immunohistochemistry); 1 more
- Nos1 (nitric oxide synthase 1, neuronal): (TS26, immunohistochemistry)
- Th (tyrosine hydroxylase): (TS28, immunohistochemistry); (TS28, immunohistochemistry) PMID:25968320; 1 more
- Uchl1 (ubiquitin carboxy-terminal hydrolase L1): (TS22, immunohistochemistry); (TS24, immunohistochemistry); 2 more
- Vip (vasoactive intestinal polypeptide): (TS26, immunohistochemistry)
